# PCDHGB1

Organism: Homo sapiens
Source: Harmonizome dataset Pathway Commons Protein-Protein Interactions
Set type: interacting protein
Association: protein-protein associations from low-throughput or high-throughput protein-protein interaction data
Measurement: association by data aggregation

protocadherin gamma subfamily B, 1. This gene is a member of the protocadherin gamma gene cluster, one of three related clusters tandemly linked on chromosome five. These gene clusters have an immunoglobulin-like organization, suggesting that a novel mechanism may be involved in their regulation and expression. The gamma gene cluster includes 22 genes divided into 3 subfamilies. Subfamily A contains 12 genes, subfamily B contains 7 genes and 2 pseudogenes, and the more distantly related subfamily C contains 3 genes. The tandem array of 22 large, variable region exons are followed by a constant region, containing 3 exons shared by all genes in the cluster. Each variable region exon encodes the extracellular region, which includes 6 cadherin ectodomains and a transmembrane region. The constant region exons encode the common cytoplasmic region. These neural cadherin-like cell adhesion proteins most likely play a critical role in the establishment and function of specific cell-cell connections in the brain. Alternative splicing has been described for the gamma cluster genes. [provided by RefSeq, Jul 2008] (NCBI Entrez Gene Database, 56104)

Genes (13):
- CSNK2A1 (casein kinase 2 alpha 1)
- CSNK2A2 (casein kinase 2 alpha 2)
- CSNK2B (casein kinase 2 beta)
- CTNND1 (catenin delta 1)
- CTNND2 (catenin delta 2)
- EGFR (epidermal growth factor receptor)
- ERBB2 (erb-b2 receptor tyrosine kinase 2)
- ERBB3 (erb-b2 receptor tyrosine kinase 3)
- ERBB4 (erb-b2 receptor tyrosine kinase 4)
- FER (FER tyrosine kinase)
- FYN (FYN proto-oncogene, Src family tyrosine kinase)
- PTPN1 (protein tyrosine phosphatase non-receptor type 1)
- SRC (SRC proto-oncogene, non-receptor tyrosine kinase)

Link: http://www.ncbi.nlm.nih.gov/gene/56104
